GO term: cluster of actin-based cell projections
Species: Macaca mulatta
Database: Gene Ontology annotations
Description: A cell part consisting of multiple, closely packed actin-based cell projections.
Identifier: GO:0098862
Parent terms: is a cellular anatomical structure
Child terms with annotated genes: brush border (76); stereocilium bundle (55)
Aspect: cellular component
Evidence codes: IEA electronic annotation

Genes annotated directly (1):
- ESPN (espin): located in, IEA

Further genes annotated to more specific terms (125):
A0A5F7ZFZ2, ABCG2, ACE2, ACTN1, ACTN3, ACTR3, ADD3, ADGRV1, ANKS4B, AQP1, ATP6V0A4, ATP8B1, B4GALT1, BBS2, CA4, CAPZA2, CAPZB, CD36, CDC14A, CDHR2, CDHR5, CEACAM16, CIB2, CLRN1, CLRN2,
CLTRN, CORO2A, CUBN, CYBRD1, DCDC2, DCXR, DIAPH1, DIAPH3, DNM1L, DRD5, ENPEP, EPS8, EPS8L2, ESPNL, FCHSD2, FLII, FSCN2, GNA12, GRXCR1, HOMER2, IFT20, KNCN, LCTL, LHFPL5, LOXHD1,
LRP2, MINDY4, MKKS, MME, MORN4, MPP1, MYH10, MYH14, MYH9, MYL12B, MYL6, MYO15A, MYO1A, MYO1B, MYO1C, MYO1D, MYO1E, MYO3A, MYO3B, MYO6, MYO7A, MYO7B, NHERF1, NHERF4, PAFAH1B1,
PCDH15, PDZK1, PJVK, PKHD1L1, PLB1, PLD2, PLEC, PLS1, PRKCI, PTPRQ, RAC1, RALGDS, RDX, RIPOR2, RSPH9, SLC11A2, SLC15A1, SLC17A4, SLC22A5, SLC26A6, SLC27A4, SLC28A1, SLC28A3, SLC2A2, SLC34A1,
SLC34A2, SLC34A3, SLC3A1, SLC6A18, SLC6A19, SLC75A1, SLC7A11, SLC7A9, SLC9A3, SOAT2, STRC, STX4, TLR9, TMC1, TMC2, TPRN, TRIOBP, TRPA1, TRPM6, TSPEAR, USH1C, USH2A, VCL, VIL1, WHRN
